chondroitin sulfate proteoglycan catabolic process
Sus scrofa, Gene Ontology annotations

The chemical reactions and pathways resulting in the breakdown of chondroitin sulfate proteoglycans, which consist of a core protein linked to a chondroitin sulfate glycosaminoglycan. The chondroitin sulfate chain is composed of the repeating disaccharide unit beta-(1,4)-D-glucuronic acid-beta-(1,3)-N-acetyl-D-galactosamine, the latter of which can be O-sulfated.

Identifier: GO:0030207
Synonyms: chondroitin sulfate breakdown; chondroitin sulfate catabolism; chondroitin sulfate degradation; chondroitin sulphate catabolic process; chondroitin sulphate catabolism
Parent terms: is a proteoglycan catabolic process; is a chondroitin sulfate proteoglycan metabolic process
Aspect: biological process
Evidence codes: IBA biological aspect of ancestor; IEA electronic annotation

Genes annotated directly (4):
- GALNS (galactosamine (N-acetyl)-6-sulfatase): involved in, IEA
- GUSB (glucuronidase beta): involved in, IBA; IEA
- HYAL1 (hyaluronidase 1): involved in, IEA
- HYAL4 (hyaluronidase 4): involved in, IEA
